Organism: Homo sapiens
Source: ChEA3 tissue library, endocrine glands
Content: genes co-expressed with the factor in samples of this tissue

Co-expressed genes (300):
MATCAP1, MTMR9LP, WDR6, MAN2C1, PRPF40B, PILRB, AAAS, RP5-966M1.6, AHSA2P, ZNF692, STK36, KAT2A, NPIPA1, SNRNP70, NOXA1, ENGASE, NPEPL1, RBM6, MAPK8IP3, FHIP2B, SH2B1, CROCC, SH3GLB2, ADAMTS10, CCNL2,
INO80E, ACADVL, HSF4, TAF1C, CDK5RAP3, TAFAZZIN, AP1G2, ACCS, TSPOAP1, TMEM259, NEIL1, AKAP8L, LRCH4, HEXD, SGSM2, GSTM2, ACAP3, IDUA, NISCH, PBX2, GABBR1, ZMIZ2, AKAP17A, ANO8, STAT6,
MIB2, LENG8, TUBGCP6, RGL2, TIA1, RHOT2, PNPLA7, TPCN1, LUC7L, MYO15B, SLC16A8, E4F1, PARP10, SRRM2, TCIRG1, NRBP2, ACIN1, EML3, DCST2, D2HGDH, TAOK2, PIGQ, MXD4, ATN1, SPSB3,
TBC1D3L, RHPN1, RSAD1, OBSL1, TTLL3, TNS2, MICALL2, AC255361.1, ARVCF, ARHGAP33, ZNF513, PLA2G6, TRPC2, PABPN1, CRACR2B, TMEM94, ULK3, HERC2P2, PRR14, MST1L, RABEP2, GSDMD, RP11-231C14.4, ZNF76, VARS2,
AKT1, ACBD4, HDAC10, KIFC2, ZDHHC8, NPIPB3, FHOD1, RECQL5, RTEL1-TNFRSF6B, CCDC154, INPPL1, APBB3, TSPYL2, HDAC7, LAMA5, RGL3, UBA7, EME2, TAF6L, FAM156B, FAM193B, POGZ, LTBP3, P4HTM, NBEAL2,
SSBP4, ARAP1, ABCA7, STX16, IL17RC, FHIP1B, MCF2L, MST1P2, VPS39, ABTB1, GPR17, SLC25A27, GAK, FBF1, EXD3, UPF3A, ATG16L2, CCDC188, ZNF276, MBD6, CAMSAP3, AC138969.4, EPOR, DCAF8, CHKB,
MSL1, ERCC5, FGF17, NPIPB5, TLE5, GOLGA8B, CCDC106, LZTR1, MLXIPL, DENND6B, ENTPD6, TBCD, TELO2, MED25, BAHCC1, KLKB1, CENPT, TSC2, LCAT, TNK2, CDK9, MAN2A2, PLCH2, SUPT5H, CYP2E1,
DTX3, CPSF1, SPATA20, SLC35E2B, PLVAP, PICK1, SRRT, HIP1R, ACOX2, CLK2, WHRN, ATXN7L2, NPIPB11, MST1, FBRS, GIGYF1, DUS1L, PPP1R16A, GBA2, TMEM234, ARHGAP27, ARGLU1, ATP13A1, ADGRB1, STARD10,
ANKRD24, MUC6, SCNN1D, ITGA7, AUP1, REG1A, PNKP, GGA1, COQ8B, PBXIP1, NADSYN1, SLC22A17, LIMS2, RNF31, CTBP1, HDAC6, CCDC57, CLCN7, ACAD11, AGAP3, DENND4B, CRNN, PHLDB1, GOLGA8A, USF2,
PPP1R12C, PLXND1, LMF1, DLG4, INTS11, DDX5, CLASRP, ANAPC2, STRADA, RING1, FLOT1, GML, CRELD1, REG1B, ZBTB48, PTP4A3, PPP1R35, PHYKPL, RP11-5A19.5, TP53I11, GRK2, VWA5B2, CPT1B, MAP3K6, PJVK,
RBPMS, RXRB, PCBP4, TYK2, DHX58, PAN2, NECAB3, PEX6, PHF21A, TLE2, PPP6R2, NYNRIN, PCMTD2, WDR90, PABPC1L, RP11-168A11.4, C1QTNF1, ABCC3, ZMYM3, SAP25, GOLGA6L9, RAB11FIP3, RP11-927P21.4, HYAL2, NSUN5P1,
TDRP, PRKRIP1, FASTK, CAPN10, H2AB3, SST, LRRC4B, GRAMD4, SHFL, CIC, DENND2B, TNFRSF14, PRR12, PNN, FCSK, DVL3, CALY, GGT7, ALS2CL, TMEM175, RP11-1212A22.4, PHETA1, C1QTNF5, AMY2B, PHF1

Transcription factor: NFATC4 (nuclear factor of activated T cells 4)
